Organism: Homo sapiens
Source: Human Reference Atlas ASCT+B tables
Organ: allen brain
References: Siletti, Kimberly et al. 2022. "Transcriptomic diversity of cell types across the adult human brain." bioRxiv. https://doi.org/10.1101/2022.10.12.511898; https://doi.org/10.1101/2022.10.12.511898

Gene markers (4):
- SFRP1 (secreted frizzled related protein 1)
- LAMP5 (lysosome associated membrane protein 5)
- FREM2 (FRAS1 related extracellular matrix 2)
- PDGFD (platelet derived growth factor D)

Cell type: LLC_272, allen brain
Located in: gray matter of forebrain
